proton-dependent oligopeptide secondary active transmembrane transporter activity (GO:0005427)
Mus musculus, miEAA, GO Annotations indirect mature

microRNAs (20):
- mmu-miR-10a-5p
- mmu-miR-10b-5p
- mmu-miR-1192
- mmu-miR-1195
- mmu-miR-1199-5p
- mmu-miR-139-5p
- mmu-miR-1934-5p
- mmu-miR-298-5p
- mmu-miR-3082-5p
- mmu-miR-3089-5p
- mmu-miR-3105-5p
- mmu-miR-339-5p
- mmu-miR-495-3p
- mmu-miR-5108
- mmu-miR-5135
- mmu-miR-665-3p
- mmu-miR-706
- mmu-miR-709
- mmu-miR-759
- mmu-miR-804
